MSANTD3 (Myb/SANT DNA binding domain containing 3)
Homo sapiens, ChEA3 tissue library, hematopoietic

Content: genes co-expressed with the factor in samples of this tissue

Co-expressed genes (300):
MTND3P16, AC007326.12, CYCSP40, MT3, OR2G2, TAS2R14, CTD-2267D19.4, RP5-1132H15.2, FMO11P, AC018880.1, ILF2P2, CRIPTOP5, RPL35AP12, SLC25A51P3, RPL5P16, ZNF33CP, RP11-216M21.4, SIRPAP1, KRT2, TRPV5, CTD-2267D19.7, HSPE1P14, RP11-420H19.1, ACTG1P13, RP11-81M19.1,
RNF145, RP4-539M6.18, PEBP1P1, CTD-2110K23.1, RP11-1079K10.1, LRRC3B, GPR135, ZNF665, RP11-213G2.3, RP11-244H18.4, RP11-1217F2.17, TAF6L, CTA-714B7.4, MARCHF8, SLC5A2, CHKA, DUSP5P2, DNHD1, ADCY10P1, DUSP21, RPL9P16, ARMC5, TPT1P2, IGHVIII-20-2, EXOSC10,
HMGN2P47, MINK1, RP11-435O11.5, GCM2, SUGT1P3, TRIM64DP, RPL5P18, MRPL18, AC012501.3, RP11-632K20.8, KRTAP7-1, UBE2Q2P1, POLR3GP2, TECTB, AC025750.7, RCC2P6, RP11-33E15.1, SPG7, RP11-271C24.3, MTND5P7, DDX55, DRG2, RPL23AP75, SERPINB11, MORF4,
HNRNPH3, VDAC1P8, SHROOM3, AC105342.1, RPL21P41, RP11-410L14.1, NSRP1, TIGD6, MLANA, IGF2BP2, LGI2, NSG1, RP11-235E17.2, HSPD1P6, GDF5, NEMF, MTND1P36, UTP18, RASGRF1, SPIRE2, SMPD4P1, SLC17A1, QDPR, MESP2, AAMDC,
ACOXL, HMGB1P12, RPL5P15, HGS, DAZAP2P1, P2RY6, NFASC, MAB21L3, WASHC2C, EIF2S2P2, NIM1K, IGLVI-70, MVB12B, EID2B, XAB2, SSPOP, UBR5, ZNF355P, RBCK1, ZNF683, PSMC1P9, CENPT, OPA1, KIF27, HEXIM2,
C1orf35, CFAP206, SPATA16, PDSS1, RNPS1, RPL34P33, ACIN1, PEAK1, SUPT5H, DCUN1D5, STAC2, SLC26A2, RP5-1021I20.4, LENG9, RP11-288G3.4, MTMR11, PARP2, DNAH10OS, GPR39, PPARG, RPS18P13, FRMPD3, RPL34P6, SPATA31D1, POTEB,
FBXO9, LRGUK, FAM114A2, DLAT, IL20RB, APBA1, TOR2A, EMC6, RPS6P20, CTD-2245F17.3, PNKP, NMT1, NME3, RASSF3, PEX13, DAB2, CYP4F62P, GAL3ST1, PAF1, RP11-728L1.1, RP11-57C13.5, ALG1L1P, PPIAL4E, ADGRF2P, ADAMTS18,
RPSAP46, DNAJB14, PICK1, FUNDC2, TRPM7, SFMBT2, MICU1, CARD10, ARFGAP2, HMGB1P11, RP11-462B18.1, PUS1, MND1, RP11-291L22.9, TECPR1, FCRL4, ONECUT1, SERPINA3, HNRNPKP2, IRAK1, LILRA4, CHRM5, MROH8, RDH16, CTBP2,
TMEM94, RP11-503N18.5, MINDY4, PALM, RP5-1099C19.2, NCKAP5, VPS35P1, ABCC3, RXYLT1, EEF1A1P28, ANKZF1, CDH8, AC005086.3, MFSD12, CERKL, TCF21, AK5, CXXC1P1, VPS35, ZNF74, DPM1, BRSK1, ARHGAP25, FLRT3, FRRS1,
SCIN, LRRC47, KCNE4, RPL23AP53, UTP14A, BEND2, ELMOD1, ATP1A2, SKINT1L, ZNF250, VCF1, SPP2, FKBP7, GHR, PPP1R13B, MARVELD3, DLX6, METTL17, TPH2, ODAD4, FAM197Y2, CYP20A1, CTC-281F24.3, HDIP1, PLXNA3,
AC022153.1, MEI4, FAM3B, CNTLN, RASEF, RP1-190J20.2, TRIM11, AHI1, NBPF25P, GALNT9, RP11-703I16.3, HTR2A, MTMR12, PTPRK, ACSM5P1, CLBA1, RP11-564A8.4, ATM, SPINK9, SIM1, TRIM64B, SORD, PAPLN, RPS3AP34, ZNF467,
LRRC15, INHBE, FKBP2, KB-1980E6.2, C3orf18, DOCK8-AS1, GP2, NOS3, SBK1, RP11-274E7.2, RP11-546B8.5, SIGLEC11, SLCO1A2, RP11-270C12.3, SLC4A5, COQ10A, GRM6, OR4A14P, ATF4P3, FUT2, MON2, FKBP3, FBXO27, MLIP, SLC22A3
